SHANK3
Homo sapiens, miEAA, miRTarBase mature

microRNAs (33):
hsa-miR-4491, hsa-miR-6790-5p, hsa-miR-299-3p, hsa-miR-128-2-5p, hsa-miR-567, hsa-miR-4657, hsa-miR-6734-5p, hsa-miR-34c-5p, hsa-miR-6738-5p, hsa-miR-3659, hsa-miR-6781-5p, hsa-miR-1914-3p, hsa-miR-3184-5p, hsa-miR-891a-3p, hsa-miR-5194, hsa-miR-548au-3p, hsa-miR-4743-5p, hsa-miR-423-5p, hsa-miR-449b-5p, hsa-miR-125a-3p, hsa-miR-574-5p, hsa-miR-5693, hsa-miR-140-3p, hsa-miR-552-3p, hsa-miR-297,
hsa-miR-449a, hsa-miR-128-1-5p, hsa-miR-769-5p, hsa-miR-4658, hsa-miR-223-5p, hsa-miR-3688-5p, hsa-miR-34a-5p, hsa-miR-4786-5p
